# NFATC1

Organism: Homo sapiens
Source: Enrichr library Transcription Factor PPIs
Set type: proteins that physically interact with the named protein or belong to its complex

Genes (50):
- CBL (Cbl proto-oncogene)
- CBLB (Cbl proto-oncogene B)
- CHP2 (calcineurin like EF-hand protein 2)
- CSNK1G1 (casein kinase 1 gamma 1)
- CSNK2A1 (casein kinase 2 alpha 1)
- EGR1 (early growth response 1)
- EGR2 (early growth response 2)
- EP300 (EP300 lysine acetyltransferase)
- FOXP3 (forkhead box P3)
- GSK3A (glycogen synthase kinase 3 alpha)
- GSK3B (glycogen synthase kinase 3 beta)
- GZF1 (GDNF inducible zinc finger protein 1)
- HDAC1 (histone deacetylase 1)
- HDAC2 (histone deacetylase 2)
- HDAC3 (histone deacetylase 3)
- HDAC4 (histone deacetylase 4)
- HDAC5 (histone deacetylase 5)
- HNRNPA1 (heterogeneous nuclear ribonucleoprotein A1)
- IRF8 (interferon regulatory factor 8)
- KAT2B (lysine acetyltransferase 2B)
- KPNB1 (karyopherin subunit beta 1)
- MAPK10 (mitogen-activated protein kinase 10)
- MAPK3 (mitogen-activated protein kinase 3)
- MAPK8 (mitogen-activated protein kinase 8)
- OGT (O-linked N-acetylglucosamine (GlcNAc) transferase)
- PARP1 (poly(ADP-ribose) polymerase 1)
- PIAS1 (protein inhibitor of activated STAT 1)
- PIM1 (Pim-1 proto-oncogene, serine/threonine kinase)
- PML (PML nuclear body scaffold)
- PPP3CA (protein phosphatase 3 catalytic subunit alpha)
- PPP3CB (protein phosphatase 3 catalytic subunit beta)
- PPP3CC (protein phosphatase 3 catalytic subunit gamma)
- PPP3R1 (protein phosphatase 3 regulatory subunit B, alpha)
- PPP3R2 (protein phosphatase 3 regulatory subunit B, beta)
- PRKACA (protein kinase cAMP-activated catalytic subunit alpha)
- PRKCA (protein kinase C alpha)
- PRKG1 (protein kinase cGMP-dependent 1)
- RACK1 (receptor for activated C kinase 1)
- REL (REL proto-oncogene, NF-kB subunit)
- RPS6KA3 (ribosomal protein S6 kinase A3)
- RPS6KB1 (ribosomal protein S6 kinase B1)
- SPI1 (Spi-1 proto-oncogene)
- SRC (SRC proto-oncogene, non-receptor tyrosine kinase)
- SUMO1 (small ubiquitin like modifier 1)
- TUBA1A (tubulin alpha 1a)
- UBC (ubiquitin C)
- UBE2I (ubiquitin conjugating enzyme E2 I)
- YWHAH (tyrosine 3-monooxygenase/tryptophan 5-monooxygenase activation protein eta)
- YWHAQ (tyrosine 3-monooxygenase/tryptophan 5-monooxygenase activation protein theta)
- YWHAZ (tyrosine 3-monooxygenase/tryptophan 5-monooxygenase activation protein zeta)
